# olfactory pit development (GO:0060166)

Organism: Mus musculus
Source: miEAA, GO Annotations indirect mature

microRNAs (3):
- mmu-miR-124-3p
- mmu-miR-141-3p
- mmu-miR-200a-3p
